Organism: Caenorhabditis elegans
Source: Alliance of Genome Resources disease annotations
Evidence codes: IEA electronic annotation

Associated genes (1):
- rpac-40 (DNA-directed RNA polymerases I and III subunit RPAC1): implicated via orthology, IEA based on POLR1C (Hsa)

Disease: Treacher Collins syndrome 3
A Treacher Collins syndrome that has material basis in compound heterozygous mutation in the POLR1C gene on chromosome 6p21.
Identifier: DOID:0080791
Synonyms: Mandibulofacial Dysostosis, Treacher Collins Type, Autosomal Recessive; TCS3
Parent terms: is a autosomal recessive disease; is a Treacher Collins syndrome
